Relations of Homo sapiens UGGT1 in curated interaction databases, through Pathway Commons

UGGT1 interacts with ABCC6 (BioGRID) [PMID 29704455]; ACBD6 (IntAct) [PMID 26621918]; ACP3 (BioGRID) [PMID 28675297]; ACP5 (BioGRID) [PMID 27432908]; ACTR3 (BioGRID) [PMID 22863883]; AGR2 (BioGRID) [PMID 30575818]; AKAP1 (BioGRID) [PMID 34079125]; ALYREF (BioGRID) [PMID 22939629]; ARAP3 (IntAct/BioGRID) [PMID 30021884]; AXL (IntAct/BioGRID) [PMID 35384245]; B2M (IntAct) [PMID 28169297]; BAP1 (BioGRID) [PMID 35446349]; BAZ1A (IntAct/BioGRID) [PMID 26496610]; BIRC3 (BioGRID) [PMID 30948266]; BRCA1 (BioGRID) [PMID 26831064]; C9orf78 (BioGRID) [PMID 35241646]; CALR3 (BioGRID) [PMID 31056421, 34079125]; CALU (BioGRID) [PMID 34079125]; CAND1 (IntAct/BioGRID) [PMID 21145461]; CANX (BioGRID) [PMID 35271311]; CCDC8 (BioGRID) [PMID 24711643]; CCN4 (IntAct/BioGRID) [PMID 17353931]; CD40 (IntAct/BioGRID) [PMID 17353931]; CEPT1 (IntAct/BioGRID) [PMID 26496610]; CFTR (IntAct/BioGRID) [PMID 26618866, 36012204].
UGGT1 interacts with CHMP4A (BioGRID) [PMID 35831314]; CHMP4B (BioGRID) [PMID 35831314]; CHST12 (IntAct/BioGRID) [PMID 17353931]; CHST8 (BioGRID) [PMID 33961781]; CLEC16A (BioGRID) [PMID 36538041]; COL1A1 (IntAct) [PMID 26848503]; CRYZL1 (BioGRID) [PMID 35831314]; CTSB (BioGRID) [PMID 34709727]; CTSS (BioGRID) [PMID 34709727]; CUL1 (IntAct/BioGRID) [PMID 21145461]; CUL3 (IntAct/BioGRID) [PMID 21145461]; CUL4A (BioGRID) [PMID 32235678]; DAB2IP (IntAct/BioGRID) [PMID 26496610]; DCUN1D1 (IntAct/BioGRID) [PMID 21145461]; DNAJB11 (BioGRID) [PMID 33957083]; DNAJB12 (BioGRID) [PMID 33957083]; DNAJB9 (BioGRID) [PMID 33957083]; DNAJC10 (BioGRID) [PMID 33957083]; DNAJC25 (BioGRID) [PMID 33957083]; DNAJC3 (BioGRID) [PMID 33957083]; DNAJC30 (BioGRID) [PMID 33957083]; DNMT3B (IntAct/BioGRID) [PMID 26496610]; DPF2 (IntAct/BioGRID) [PMID 26496610]; DPP4 (BioGRID) [PMID 34709727]; DST (BioGRID) [PMID 35831314].
UGGT1 interacts with E2F4 (BioGRID) [PMID 35253629]; EDEM1 (BioGRID) [PMID 32423001, 33671632]; EFEMP1 (BioGRID) [PMID 27777122]; EFTUD2 (BioGRID) [PMID 28515276]; EGFR (IntAct/BioGRID) [PMID 25754235, 34591612, 35384245]; EGLN3 (BioGRID) [PMID 26972000]; EIF2S1 (BioGRID) [PMID 35831314]; EIF2S2 (BioGRID) [PMID 35831314]; EIF2S3 (BioGRID) [PMID 35831314]; EMC1 (BioGRID) [PMID 27342126]; EMC2 (BioGRID) [PMID 27342126]; EME1 (IntAct/BioGRID) [PMID 26496610]; EPHA10 (IntAct/BioGRID) [PMID 35384245]; ERN2 (IntAct/BioGRID) [PMID 32707033]; ESR2 (BioGRID) [PMID 29509190]; FAM20C (BioGRID) [PMID 32149426]; FBXO6 (BioGRID) [PMID 22268729]; FNTB (BioGRID) [PMID 22863883]; GABRA1 (BioGRID) [PMID 36030824]; GLDC (BioGRID) [PMID 34244482]; GLT8D1 (IntAct/BioGRID) [PMID 26496610]; GNS (BioGRID) [PMID 33961781]; HDLBP (BioGRID) [PMID 36244648]; HLA-A (IntAct/BioGRID) [PMID 17353931]; HLA-C (IntAct) [PMID 17353931].
UGGT1 interacts with HSD3B1 (IntAct/BioGRID) [PMID 30021884]; HSP90B1 (IntAct/BioGRID) [PMID 26496610]; HSPA13 (BioGRID) [PMID 33957083]; HSPA5 (BioGRID) [PMID 33957083]; HSPA8 (BioGRID) [PMID 32687490]; IARS2 (IntAct/BioGRID) [PMID 26496610]; IGF1R (IntAct/BioGRID) [PMID 35384245]; IKBKE (IntAct) [PMID 17353931]; IL25 (BioGRID) [PMID 33961781]; IMMP1L (IntAct/BioGRID) [PMID 31617661]; IMMP2L (IntAct/BioGRID) [PMID 31617661]; INSR (IntAct/BioGRID) [PMID 35384245]; ITFG1 (BioGRID) [PMID 25437307]; KCNK3 (IntAct) [PMID 36012204]; KIF14 (BioGRID) [PMID 31586073]; LGALS3BP (IntAct/BioGRID) [PMID 26496610]; LGR4 (BioGRID) [PMID 24639526]; LOXL2 (BioGRID) [PMID 31409639]; LRRC31 (BioGRID) [PMID 33005030]; LRRC59 (BioGRID) [PMID 34079125]; LRRK2 (IntAct/BioGRID) [PMID 31046837]; LTN1 (IntAct/BioGRID) [PMID 26496610]; MAPT (IntAct) [PMID 35063084]; MCC (IntAct) [PMID 17353931]; METTL14 (BioGRID) [PMID 36597993].
UGGT1 interacts with METTL23 (BioGRID) [PMID 23349634]; MRPL55 (IntAct/BioGRID) [PMID 26496610]; MTF1 (BioGRID) [PMID 28416769]; MTIF2 (BioGRID) [PMID 35831314]; MTMR14 (BioGRID) [PMID 28675297]; MTMR7 (BioGRID) [PMID 28675297]; MYCN (BioGRID) [PMID 35013218]; NHLRC2 (BioGRID) [PMID 30397336]; NOP56 (BioGRID) [PMID 34079125]; NPC1 (BioGRID) [PMID 33144569]; NSUN2 (BioGRID) [PMID 22863883]; NTRK1 (BioGRID) [PMID 25921289]; NTRK3 (IntAct/BioGRID) [PMID 35384245]; NUDCD1 (IntAct) [PMID 29021621]; NUPR1 (BioGRID) [PMID 32780723]; OMA1 (IntAct/BioGRID) [PMID 31617661]; P2RY6 (IntAct/BioGRID) [PMID 30833792]; PCSK9 (BioGRID) [PMID 23085658]; PDIA4 (BioGRID) [PMID 34079125]; PFDN1 (BioGRID) [PMID 22863883]; PHB1 (BioGRID) [PMID 27025967]; PIH1D1 (BioGRID) [PMID 28515276]; PIK3R1 (BioGRID) [PMID 26839216]; PLD2 (BioGRID) [PMID 35007762]; PLD3 (BioGRID) [PMID 35007762].
UGGT1 interacts with PLD4 (BioGRID) [PMID 35007762]; PLD6 (BioGRID) [PMID 35007762]; POMK (IntAct/BioGRID) [PMID 32707033]; PPM1A (IntAct/BioGRID) [PMID 27880917]; PPP2R1A (BioGRID) [PMID 22863883]; PPT1 (BioGRID) [PMID 26217791]; PRKN (BioGRID) [PMID 35509820]; PSMC1 (BioGRID) [PMID 22939629]; PSMD12 (BioGRID) [PMID 22939629]; PTP4A2 (BioGRID) [PMID 28675297]; PTPN7 (BioGRID) [PMID 28675297]; PTPRH (BioGRID) [PMID 28675297]; PTPRM (BioGRID) [PMID 28675297]; PTPRN (IntAct/BioGRID) [PMID 27880917]; PTPRO (BioGRID) [PMID 27432908, 28675297]; PTPRS (BioGRID) [PMID 28675297]; PTPRU (BioGRID) [PMID 28675297]; RAB27A (IntAct/BioGRID) [PMID 30833792]; RABGGTA (BioGRID) [PMID 35831314]; RAD51 (IntAct/BioGRID) [PMID 26496610]; RAN (BioGRID) [PMID 35271311]; RECQL4 (BioGRID) [PMID 29229926]; REPS2 (IntAct/BioGRID) [PMID 26496610]; RNF170 (BioGRID) [PMID 32614325]; ROR2 (IntAct/BioGRID) [PMID 35384245].
UGGT1 interacts with RYR3 (IntAct/BioGRID) [PMID 30021884]; SDC3 (BioGRID) [PMID 28675297]; SEC61B (BioGRID) [PMID 34079125]; SELENOF (HPRD) [PMID 11278576]; SF3B1 (IntAct/BioGRID) [PMID 26496610]; SIRT7 (BioGRID) [PMID 22586326]; SLC16A11 (IntAct) [PMID 28666119]; SPDL1 (BioGRID) [PMID 30258100]; SSU72 (BioGRID) [PMID 26344197]; STAU1 (BioGRID) [PMID 30948266]; STX3 (IntAct/BioGRID) [PMID 26496610]; SUSD2 (IntAct/BioGRID) [PMID 17353931]; SYNE3 (BioGRID) [PMID 34079125]; TCTN1 (IntAct/BioGRID) [PMID 26638075]; TCTN3 (IntAct/BioGRID) [PMID 26638075]; TGOLN2 (BioGRID) [PMID 35696571]; TIFAB (IntAct) [PMID 32101751]; TLR9 (IntAct/BioGRID) [PMID 21903422]; TMEM106B (BioGRID) [PMID 33545068]; TNFRSF14 (IntAct/BioGRID) [PMID 17353931]; TP53BP1 (BioGRID) [PMID 22990118]; TRIM67 (BioGRID) [PMID 36215168]; TRIO (IntAct/BioGRID) [PMID 32203420]; TRPM5 (IntAct/BioGRID) [PMID 30021884]; TUBGCP3 (BioGRID) [PMID 23443559].
UGGT1 interacts with UBA5 (BioGRID) [PMID 35831314]; UBE2M (BioGRID) [PMID 28581483]; UBXN6 (BioGRID) [PMID 22337587]; UGGT2 (IntAct/BioGRID) [PMID 30021884]; UNC45A (BioGRID) [PMID 22863883]; UNC93B1 (IntAct/BioGRID) [PMID 30833792]; USP25 (BioGRID) [PMID 28619731]; VAPA (BioGRID) [PMID 34079125]; VIRMA (BioGRID) [PMID 29507755]; VPS26A (BioGRID) [PMID 35831314]; VPS51 (IntAct/BioGRID) [PMID 30021884]; VTCN1 (BioGRID) [PMID 32938586]; ZDHHC5 (IntAct) [PMID 31402609]; ZNFX1 (IntAct/BioGRID) [PMID 26496610]; ZRANB1 (BioGRID) [PMID 35944360]; ZW10 (BioGRID) [PMID 22939629].